PVPL
Caenorhabditis elegans, WormBase anatomy annotations

Interneuron, cell body in lumbar ganglion, projects along ventral cord to nerve ring

Identifier: WBbt:0004082
Parent terms: is a PVP

Genes expressed here (29):
- cam-1 (Tyrosine-protein kinase receptor cam-1): WBPaper00053172
- nmgp-1 (Neuronal Membrane GlycoProtein): WBPaper00062210
- nlp-7 (Neuropeptide-like protein 7): WBPaper00035424 | enriched, WBPaper00061340; WBPaper00065841
- unc-103 (Cyclic nucleotide-binding domain-containing protein;Potassium voltage-gated channel unc-103): WBPaper00005799
- mbr-1 (Mblk-1-related factor 1): WBPaper00026753; WBPaper00060815 | enriched, WBPaper00061340; WBPaper00065841
- zag-1 (Zinc finger E-box-binding homeobox protein zag-1): WBPaper00055360; WBPaper00060123
- unc-17 (Vesicular acetylcholine transporter unc-17): WBPaper00049020 | enriched, WBPaper00061340
- nhr-67 (Nuclear hormone receptor family member nhr-67): WBPaper00035106
- pdf-2 (Pigment dispersing factor homolog pdf-2): uncertain, WBPaper00035124
- inx-10 (Innexin;Innexin-10): WBPaper00034741
- cho-1 (High-affinity choline transporter 1): WBPaper00049020; WBPaper00060815 | enriched, WBPaper00065841
- dgn-1 (Dystroglycan 1): WBPaper00027321 | enriched, WBPaper00061340; WBPaper00065841
- lin-41 (Protein lin-41): WBPaper00061922
- srab-12 (Serpentine Receptor, class AB (class A-like)): WBPaper00024667 | enriched, WBPaper00065841
- ddr-1 (Discoidin domain-containing receptor A): WBPaper00041722 | enriched, WBPaper00061340
- unc-7 (Innexin;Innexin unc-7): WBPaper00034741
- ida-1 (Receptor-type tyrosine-protein phosphatase-like ida-1): WBPaper00004433
- unc-30 (Homeobox domain-containing protein;Homeobox protein unc-30): WBPaper00002082; WBPaper00049020; WBPaper00060123 | enriched, WBPaper00061340; WBPaper00065841
- gsr-1 (Glutathione reductase, mitochondrial): uncertain, WBPaper00049591
- lin-11 (Protein lin-11): WBPaper00004906; WBPaper00049020; WBPaper00060123 | enriched, WBPaper00061340; WBPaper00065841
- fmi-1 (Cadherin EGF LAG seven-pass G-type receptor fmi-1): WBPaper00037648; WBPaper00041941 | enriched, WBPaper00061340; WBPaper00065841
- npr-17 (putative G-protein coupled receptor C06G4.5): WBPaper00036369; WBPaper00049667 | enriched, WBPaper00061340; WBPaper00065841
- kvs-4 (BTB domain-containing protein;putative voltage-gated potassium channel subunit kvs-4): WBPaper00049107
- unc-53 (Adapter protein unc-53;Calponin-homology (CH) domain-containing protein): WBPaper00005353 | enriched, WBPaper00061340
- pdf-1 (Pigment dispersing factor homolog pdf-1): WBPaper00041718; WBPaper00060815 | enriched, WBPaper00061340; WBPaper00065841 | uncertain, WBPaper00035124
- dve-1 (Homeobox protein dve-1): WBPaper00060123 | enriched, WBPaper00061340; WBPaper00065841
- odr-2 (Homolog of Odr-2 (Two);Protein quiver;Protein sleepless): WBPaper00004498; WBPaper00060815 | enriched, WBPaper00061340
- fax-1 (Nuclear hormone receptor family member fax-1): uncertain, WBPaper00003941
- inx-7 (Innexin;Innexin-7): WBPaper00034741

Genes expressed here: WBPaper00060123 (14):
- ceh-100 (Homeobox domain-containing protein)
- ceh-18 (Homeobox protein ceh-18;POU domain protein)
- ceh-21 (Homeobox protein ceh-21)
- ceh-30 (Homeobox protein ceh-30)
- ceh-38 (Homeobox protein ceh-38;One cut domain family member)
- ceh-39 (Homeobox protein ceh-39)
- ceh-41 (Homeobox domain-containing protein)
- ceh-44 (Homeobox protein cut-like ceh-44)
- ceh-48 (One cut domain family member)
- ceh-58 (Homeobox domain-containing protein)
- ceh-74 (Homeobox domain-containing protein)
- ceh-82 (Homeobox domain-containing protein)
- ceh-88 (Homeobox domain-containing protein)
- nsy-7 (Transcription factor nsy-7)

Genes expressed here: enriched, WBPaper00061340; WBPaper00065841 (59):
hot-3 nlp-18 ubh-1 Y51H7C.3 nhr-95 cank-26 ags-3 nssp-73 K10C9.1 Y48C3A.5 ZK470.1 npr-44 glb-23 nlp-15 plx-2 daf-38 twk-14 glb-9 W07A12.8 ptb-1 cah-6 T14B4.8 nssp-17 arrd-17 gogo-1
osm-9 nlp-101 AH9.4 inpp-1 npr-19 glb-7 Y9C12A.1 dct-15 nssp-15 glb-17 glb-30 F57C9.6 flp-22 pcdr-1 T02E9.5 D2023.3 lin-31 ocr-3 Y22D7AR.3 ZK1320.13 R11A5.3 cha-1 sem-4 nlp-55 R10E11.5
unc-3 tig-2 C03B1.2 cdka-1 K07C11.7 flp-5 dmsr-3 F10E7.9 R12B2.8

Genes expressed here: enriched, WBPaper00061340 (228):
acr-24, anat-1, anoh-2, apt-9, arrd-2, arrd-23, arrd-25, attf-4, attf-5, bath-27, ben-1, C05E11.3, C09F5.3, C10C5.4, C13F10.1, C14A11.5, C15H9.9, C16C10.13, C16E9.2, C17E7.12, C17G10.3, C25B8.8, C25F6.1, C25F9.10, C29H12.6,
C35C5.10, C42D4.18, C48B4.13, C50F4.6, C54G6.3, calf-1, casy-1, cccp-1, ceh-12, clc-19, clec-119, clec-144, clec-52, clip-1, cmd-1, cnb-1, cpar-1, cpx-1, cutl-18, cyp-37A1, D1086.19, ddr-2, dhs-17, dnj-16, dsh-1,
dys-1, eat-16, egl-21, epg-5, F09G8.5, F11C1.7, F13E9.11, F15D3.9, F16F9.1, F21D9.2, F23A7.8, F25H5.10, F26F12.2, F28E10.1, F32D8.15, F33A8.7, F35H12.6, F36H1.11, F41H10.3, F43C9.2, F43G6.4, F45E1.1, F45E12.6, F52B10.3, F53A10.2,
F54B3.4, F54F2.14, F55A4.7, F57C12.2, fbxb-37, fbxc-20, ftt-2, glb-13, glna-3, goa-1, gpb-1, gpc-2, gst-27, H03G16.5, his-35, his-37, his-41, his-62, hmg-11, hpo-34, irk-3, jip-1, jkk-1, jnk-1, K01D12.15,
K05F1.6, K09E9.1, kin-4, klp-11, ldb-1, lfi-1, lgc-57, lgc-58, lido-5, lin-17, lin-24, lntl-1, lon-2, lurp-1, M02E1.1, M176.5, M28.4, magu-3, marc-5, mau-8, max-1, mct-4, mec-12, mex-1, mpz-1,
mtpn-1, nac-3, ncs-2, nhx-5, nlp-12, nlp-59, nlp-99, nlr-1, npr-23, npr-4, nrsn-1, nssp-24, nssp-70, obr-3, pas-6, pgal-1, pghm-1, pgp-14, ppk-2, ppm-1.H, ptrn-1, pzls-1, R07A4.2, R07E3.7, R12B2.7,
rabi-1, rbf-1, rgs-1, rgs-6, ric-19, rnp-9, rpm-1, sbt-1, sdz-16, shw-1, snf-1, snf-6, snt-3, snt-5, sol-1, spin-4, spp-25, sptl-2, srm-3, sto-4, str-39, T02E1.8, T04A8.18, T04F8.9, T09B9.3,
T10B5.4, T14G11.1, T17A3.12, T19C3.3, T25D3.3, T25E4.2, T26E4.9, taf-3, tag-180, tbc-18, tpan-1, ttbk-3, ttc-7, ttr-6, tyr-2, tyra-3, ubc-17, ubh-2, ubql-1, unc-1, unc-10, unc-104, unc-41, unc-69, unc-79,
vab-15, vab-23, W04A8.4, W05H12.1, W08A12.3, wrk-1, Y105C5A.1268, Y106G6G.2, Y110A2AL.4, Y17G9B.2, Y39A3B.3, Y39B6A.10, Y40B10A.9, Y43F11A.1, Y47G6A.15, Y48A6C.8, Y51H4A.1, Y54E10BL.3, Y54G2A.26, Y57G11C.22, Y62E10A.6, Y97E10C.1, ZK1010.10, ZK287.1, ZK652.8,
ZK673.11, ZK930.2, znf-474

Genes expressed here: enriched, WBPaper00065841 (130):
- acc-1 (Acetylcholine-gated chloride channel subunit acc-1;Ligand-gated ion channel 50)
- acr-14 (AcetylCholine Receptor)
- agr-1 (Agrin)
- arx-4 (putative actin-related protein 2/3 complex subunit 2)
- B0393.5 (Nidogen)
- B0416.10 (RING-type domain-containing protein)
- bgnt-1.1 (I-beta-1,3-N-acetylglucosaminyltransferase)
- C02F4.12 (ncRNA)
- C04C3.6 (G-protein coupled receptors family 1 profile domain-containing protein)
- C04E12.5 (PAW domain-containing protein)
- C05D12.7 (uncharacterized protein)
- C11E4.8 (Neuropeptide-Like Protein;Organic solute transporter alpha-like protein;uncharacterized protein)
- C18E9.7 (protein-tyrosine-phosphatase)
- C23H5.8 (BURP domain-containing protein;Reelin domain-containing protein;uncharacterized protein)
- C24H12.11 (pseudo)
- C30G12.4 (uncharacterized protein)
- C38C3.6 (Transmembrane gamma-carboxyglutamic acid protein 1;uncharacterized protein)
- C50B8.5 (Protein anoxia up-regulated-like)
- C50D2.6 (CPG4 domain-containing protein)
- cah-3 (Putative carbonic anhydrase 3)
- cdh-8 (Cadherin domain-containing protein)
- ceh-62 (Homeobox protein ceh-62)
- clec-152 (pseudo)
- ctdh-1 (CalciTonin/Diuretic Hormone 31)
- cutl-3 (ZP domain-containing protein)
- dbt-1 (Lipoamide acyltransferase component of branched-chain alpha-keto acid dehydrogenase complex, mitochondrial)
- dmsr-7 (G-protein coupled receptors family 1 profile domain-containing protein)
- dop-1 (Dopamine receptor 1)
- dpy-19 (C-mannosyltransferase dpy-19)
- E04F6.10 (uncharacterized protein)
- eff-1 (Protein kinase domain-containing protein)
- eri-1 (3'-5' exonuclease eri-1)
- F09F7.5 (CRIB domain-containing protein)
- F13B12.4 (Putative pyridoxal-phosphate dependent protein F13B12.4)
- F20A1.2 (G-protein coupled receptors family 1 profile domain-containing protein)
- F23C8.13 (PDZ domain-containing protein)
- F26F12.8 (uncharacterized protein)
- F35D11.3 (putative membrane protein F35D11.3)
- F36H9.7 (UPAR/Ly6 domain-containing protein)
- F47G6.3 (LEM domain-containing protein)
- F48E3.2 (Major facilitator superfamily (MFS) profile domain-containing protein)
- F49E10.4 (Mitochondria-eating protein)
- F49E12.7 (EXPERA domain-containing protein)
- F52H2.3 (uncharacterized protein)
- F53B1.3 (Conserved plasma membrane protein)
- F54B3.2 (uncharacterized protein)
- F59B10.3 (uncharacterized protein)
- fbxc-53 (F-box C protein)
- flp-9 (KPSFVRF-amide 2)
- frpr-8 (G-protein coupled receptors family 1 profile domain-containing protein)
- gcy-32 (Soluble guanylate cyclase gcy-32)
- glb-28 (Globin domain-containing protein)
- glb-32 (Globin domain-containing protein)
- glc-4 (Glutamate-gated ChLoride channel)
- gnrr-2 (G-protein coupled receptors family 1 profile domain-containing protein)
- grl-7 (Ground-like domain-containing protein)
- his-70 (Histone H3.3-like type 1)
- hot-1 (Homolog of Odr-2 (Two))
- hot-2 (Homolog of Odr-2 (Two))
- hst-3.2 (Sulfotransferase domain-containing protein)
- ift-81 (Intraflagellar transport protein 81 homolog)
- igcm-2 (B-cell receptor CD22-like)
- iglr-1 (Ig-like domain-containing protein)
- ipla-5 (PNPLA domain-containing protein)
- irk-1 (Inward rectifier potassium channel irk-1)
- K01A6.6 (G_PROTEIN_RECEP_F1_2 domain-containing protein)
- K06A4.2 (uncharacterized protein)
- K09F6.10 (DNA-directed DNA polymerase)
- kvs-2 (BTB domain-containing protein)
- linc-166 (ncRNA)
- linc-5 (ncRNA)
- lron-5 (LRRCT domain-containing protein)
- magu-2 (MAGUK p55 subfamily member 5)
- mam-2 (MAM domain-containing protein)
- mboa-7 (Membrane-bound acylglycerophosphatidylinositol O-acyltransferase mboa-7)
- mihp-1 (MIP-1-5)
- mkk-4 (MAP kinase kinase mkk-4)
- nep-21 (Neprilysin-2;Neprilysin-21)
- nhr-27 (Nuclear hormone receptor family member nhr-27)
- nlp-10 (Neuropeptide-Like Protein)
- nlp-11 (Neuropeptide-like peptide 11)
- nlp-14 (Neuropeptide-Like Protein)
- nlp-50 (Neuropeptide-Like Protein)
- npa-1 (Polyprotein allergen nematode domain-containing protein)
- npr-1 (Neuropeptide receptor npr-1)
- npr-26 (G-protein coupled receptors family 1 profile domain-containing protein)
- nssp-1 (DUF725 domain-containing protein)
- nssp-23 (uncharacterized protein)
- nssp-52 (Neuropeptide-Like Protein)
- nssp-53 (Neuropeptide-Like Protein)
- pfn-1 (Profilin-1)
- pigo-1 (GPI ethanolamine phosphate transferase 3)
- R05G6.10 (Ras-GEF domain-containing family member 1B;Ras-GEF domain-containing protein)
- R13H4.5 (F-box domain-containing protein)
- rap-3 (RAP homolog (vertebrate Rap GTPase family))
- rgs-2 (RGS domain-containing protein;Regulator of G-protein signaling rgs-2)
- sfxn-1.5 (Sidoreflexin)
- slo-2 (RCK N-terminal domain-containing protein)
- soc-3 (PH domain-containing protein)
- sphr-1 (G-protein coupled receptors family 1 profile domain-containing protein)
- sprr-3 (G-protein coupled receptors family 1 profile domain-containing protein)
- srh-271 (Serpentine Receptor, class H)
- srsx-30 (G-protein coupled receptors family 1 profile domain-containing protein)
- srt-54 (G_PROTEIN_RECEP_F1_2 domain-containing protein)
- srt-62 (Serpentine Receptor, class T)
- srv-2 (Serpentine receptor class gamma)
- srx-2 (7TM GPCR serpentine receptor class x (Srx) domain-containing protein)
- srx-41 (7TM GPCR serpentine receptor class x (Srx) domain-containing protein)
- srx-42 (G-protein coupled receptors family 1 profile domain-containing protein)
- stg-2 (STarGazin (mammalian calcium channel) homolog)
- str-252 (Serpentine receptor class r-10)
- sulp-1 (STAS domain-containing protein)
- syg-2 (Nephrin;Synaptogenesis protein syg-2)
- T04F8.2 (GPR180/TMEM145 transmembrane domain-containing protein)
- T20B3.14 (Neuropeptide-Like Protein)
- T24F1.4 (EGF-like domain-containing protein)
- tag-250 (Putative protein tag-250)
- W05G11.8 (ncRNA)
- Y116F11B.6 (BZIP domain-containing protein)
- Y22D7AL.16 (C2H2-type domain-containing protein)
- Y41C4A.17 (ncRNA)
- Y50D4B.1 (PB1 domain-containing protein;uncharacterized protein)
- Y50D4B.10 (pseudo)
- Y53F4B.20 (Aminopeptidase)
- Y55F3C.9 (ATP synthase subunit alpha;Leucine Rich Repeat family protein)
- Y71G10AR.4 (P3 protein)
- ZC266.1 (G-protein coupled receptors family 1 profile domain-containing protein)
- ZK863.1 (G-protein coupled receptors family 1 profile domain-containing protein)
- ZK909.6 (Secreted phosphoprotein 24)
- ztf-11 (Zinc finger protein ztf-11)
